# C1q Deficiency 1

Organism: Homo sapiens
Source: Rat Genome Database disease ontology annotations
Evidence codes: IAGP association of genotype and phenotype

A C1q deficiency caused by homozygous mutation in the C1QA gene on chromosome 1p36.

Genes annotated directly (2):
- C1QA (complement C1q A chain): IAGP from ClinVar; IAGP from OMIM; IAGP from ClinVar PMID:25741868
- C1QB (complement C1q B chain): IAGP from ClinVar PMID:25741868

Identifier: DOID:9005556
Synonyms: C1QA-RELATED CONDITION; C1QA-RELATED DISORDERS; C1QD1
Parent terms: is a C1q Deficiency
